Organism: Homo sapiens
Source: CellMarker 2.0
Tissue: Bone marrow
Condition: Acute Lymphoblastic Leukemia(ALL)

Marker genes (5):
- FUT4 (fucosyltransferase 4): reported as CD15; experiment (PMID 33405950)
- CD65: experiment (PMID 33405950)
- ANPEP (alanyl aminopeptidase, membrane): reported as CD13; experiment (PMID 33405950)
- KIT (KIT proto-oncogene, receptor tyrosine kinase): reported as CD117; experiment (PMID 33405950)
- CD33 (CD33 molecule): experiment (PMID 33405950)

Cell type: Myeloid cell, Bone marrow, Acute Lymphoblastic Leukemia(ALL)
Cell Ontology: CL:0000763
Papers: Clinical Implications of Minimal Residual Disease Detection in Infants With KMT2A-Rearranged Acute Lymphoblastic Leukemia Treated on the Interfant-06 Protocol. Journal of clinical oncology : official journal of the American Society of 2021 (PMID 33405950)
